# AGUAGAU

Organism: Mus musculus
Source: miEAA, miRBase Seed family mature

microRNAs (1):
mmu-miR-7241-3p
